# translational initiation

Organism: Homo sapiens
Source: Harmonizome dataset GO Biological Process Annotations 2015
Set type: biological process

The process preceding formation of the peptide bond between the first two amino acids of a protein. This includes the formation of a complex of the ribosome, mRNA, and an initiation complex that contains the first aminoacyl-tRNA. (Gene Ontology, GO_0006413)

Genes (215):
RPS12, RPS19, MRPL40, RPL12, MRPL36, MRPL30, RPL35, RPL3, MRPL58, EIF4B, MTIF2, MTFMT, MRPL55, RPL27, RPS23, MRPS18B, RPL28, MRPL13, MTIF3, MRPL16, MRPS9, MRPL4, EIF2D, EIF4A1, EIF4G1,
MRPL39, RPL26, RPL6, MRPS10, RPL9, MRPL50, RPS28, MRPL27, KGD4, RPL18A, EIF2B3, EIF5B, RPS17, MRPS18C, RPL37A, RPS2, DHX29, RPL8, EIF2S3, AURKAIP1, EIF2S2, EIF1, MRPS24, RPL22, EIF2B5,
RPL3L, EIF4E, RPSA, RBM4, RPS15A, EIF4E1B, EIF6, COPS5, MRPS12, RPL14, EIF2S1, RPS16, MRPL23, RPL11, RPL23A, EIF3H, EIF1AD, MRPL18, MRPS21, RPS13, MRPS35, MRPL21, MRPS33, DENR, RPS10,
RPS5, MRPL44, RPLP2, GADD45GIP1, UBA52, RPL34, MRPL14, MRPS16, AGO2, RPL26L1, RPL10A, DAP3, RPS25, PTCD3, EIF3E, RPS9, MRPL11, MRPS5, EIF4G2, RPS14, EIF3F, MRPS34, RPS27, MRPL41, RPS29,
MRPL32, RPS27A, RPL36A, RPL36, RPL27A, MRPL20, MRPL10, PABPC1, EIF3C, RPS3, RPL38, MRPS6, MRPS11, RPL41, EIF2B1, MRPS28, MRPL1, EIF4E2, RPL24, RPL15, EIF3B, EIF4E3, RPL18, RPS4Y1, MRPL19,
RPL7, PAIP1, RPS18, EIF4H, MRPL28, MRPL35, MRPL43, RPL4, MRPL15, RPS4X, EIF1B, MRPS17, EIF3K, MRPL54, EIF3G, RPL19, RPS6, MRPL49, RPL21, EIF1AX, RPLP0, TRMT6, MRPL48, MRPL37, EIF3I,
RPS20, RPS7, RPLP1, RPL5, EIF2B2, MRPS25, EIF4EBP1, LARP1, MRPS26, MRPL2, RPS11, EIF3A, MRPL53, MRPL33, MCTS1, MRPL24, EIF4A2, MRPS7, MRPL12, MRPS31, MRPL47, MRPS14, RPL23, RPL31, MRPL34,
RPS3A, MRPL3, RPS21, MRPS30, RPS24, EIF2A, MRPS23, EIF3D, RPL10, RPL37, EIF4G3, MRPS18A, RPS15, RPL13, EIF3L, EIF2B4, EIF3M, CHCHD1, RPL39, MRPL22, MRPL46, RPS8, MRPL17, MRPS27, MRPL52,
RPL30, MRPS15, MRPL9, RPL13A, MRPL51, RPL35A, EIF5, RPL29, MRPL38, EIF1AY, MRPL42, MRPS22, EIF3J, RPL7A, RPL32

Link: http://amigo.geneontology.org/amigo/term/GO:0006413
